Organism: Homo sapiens
Source: Enrichr library Orphanet Augmented 2021
Set type: genes associated with a disease
Resource: http://www.orphadata.org/

Genes (104):
TMEM47, RND3, TJP1, COL4A2, PRICKLE2, RHBDF1, HTRA1, CNN3, HSPB8, PTPN21, COL12A1, CCN1, DAB2IP, EHD2, LRP4, SCARA3, RBFOX2, EPB41L1, ANTXR1, DAG1, GNG12, LARP6, PRRG1, CD276, MID1,
ITGB5, FNDC4, SNX7, NTN4, GPRC5B, EGFR, ADCY6, PCGF2, EPHA2, SH3BP4, NAV2, PXDC1, SH3PXD2B, BCAR1, OBSL1, WWTR1, S100A16, CAVIN1, CCND1, AMOTL2, FKBP9, CCN2, GPC1, YAP1, TEAD1,
ERRFI1, CALD1, CDR2L, C1orf198, DDAH1, ENAH, CTTN, SMARCA1, PARVA, LIFR, SH3D19, NCKAP1, COL4A1, ARHGEF17, KIRREL1, MAGI1, SOX9, NR2F2, PHLDB1, DOCK1, FSTL1, CAMTA1, GPX8, HSPA12A, FKBP10,
CDC42BPB, RAI14, NR2F1, LAMB2, EFEMP1, CHST3, PTPRF, PLS3, TGFB2, CPE, FIGN, PPIC, SYDE1, SEPTIN10, LAMB1, MPDZ, FERMT2, TENM3, TSPAN9, CAP2, APP, APBB2, GPR176, DSTN, SRPX,
MAP1B, TFE3, NUAK1, PFN2

Gene set: Epithelioid hemangioendothelioma ORPHA:157791
